Organism: Caenorhabditis elegans
Source: WormEnrichr library GO Cellular Component AutoRIF Predicted zscore
Set type: genes predicted for the term from their co-expression with genes already linked to it

Genes (200):
T28D6.4, glb-25, F54C9.7, rbf-1, frm-3, C03H5.6, nca-2, ccb-1, pll-1, unc-103, cpna-5, saeg-1, unc-49, nlp-14, mgl-3, C26D10.6, nhr-1, unc-36, pde-4, nep-21, tbc-16, F10E7.9, sul-2, unc-10, unc-43,
unc-58, dmsr-8, seb-3, egl-2, cest-19, egl-8, pdf-1, inx-1, T13H5.1, rpy-1, sipa-1, kvs-3, syd-1, rab-3, sol-1, lim-9, F54E4.3, sem-4, lin-14, snt-4, gbb-1, tag-180, npr-3, rga-6, DH11.5,
lgc-56, hlh-30, trk-1, kcnl-1, cah-2, lec-3, arcp-1, T06F4.1, H10E21.5, cah-6, nanp-1, dgk-5, frm-8, pde-1, nssp-60, tpa-1, ubc-17, srsy-2, prhg-1, ckr-2, rhgf-1, aat-5, glr-5, acy-1, K05F1.6,
lev-10, glb-24, unc-9, kin-29, flp-1, twk-17, apt-9, madd-4, cha-1, exc-7, trp-2, kin-1, gar-2, avr-14, lge-1, clip-1, acy-2, clh-2, drn-1, npr-2, unc-79, gpcp-1, ZK265.7, kcc-2, unc-80,
sng-1, arrd-17, hif-1, abts-3, unc-41, F54G2.1, exp-2, ida-1, kin-2, ilcr-1, ZC581.9, unc-77, gpa-7, F21D12.3, dyc-1, snt-1, aex-3, nssp-70, fmil-1, eat-4, tax-6, jip-1, shl-1, cdka-1, dyn-1,
tpan-1, W05H12.1, ptl-1, unc-18, nrx-1, nrsn-1, F28E10.1, tyra-3, ncs-2, twk-43, unc-17, unc-7, dop-5, jph-1, rimb-1, bug-1, unc-1, dop-2, qui-1, unc-14, dgk-1, pitp-1, klu-1, nlp-13, tom-1,
unc-25, marc-5, npr-7, cab-1, zfh-2, T28D6.5, pdfr-1, amt-3, slo-2, nlp-8, lgc-39, C29H12.6, unc-104, dlk-1, mec-1, sad-1, dgk-3, VM106R.1, Y54G2A.26, nep-26, gar-1, cal-4, tbc-8, sue-1, rgs-6,
gbb-2, dmsr-1, slo-1, unc-13, glc-3, cmk-1, pghm-1, daf-5, camt-1, egl-21, ncx-4, plc-1, jnk-1, unc-2, ceh-18, pkc-1, T12A7.2, mfsd-6, F32B5.7, mpz-1, sbt-1, F19C6.3, lgc-46, H01G02.3, nep-11

Set: membrane raft (GO:0045121)
